Gene set: tgfbr1
Species: Homo sapiens
Database: Harmonizome dataset GeneRIF Biological Term Annotations
Description: transforming growth factor, beta receptor 1. The protein encoded by this gene forms a heteromeric complex with type II TGF-beta receptors when bound to TGF-beta, transducing the TGF-beta signal from the cell surface to the cytoplasm. The encoded protein is a serine/threonine protein kinase. Mutations in this gene have been associated with Loeys-Dietz aortic aneurysm syndrome (LDAS). Multiple transcript variants encoding different isoforms have been found for this gene. [provided by RefSeq, Aug 2008] (NCBI Entrez Gene Database, 7046)
Set type: biological term
Association: gene-biological term associations from literature-supported statements describing functions of genes
Measurement: association by literature curation

Genes (13):
TGFBR2, ACTA2, TGFBR1, MAP3K4, TGFB1, AKT2, CCNA1, CD109, FBN1, GATA3, MIR140, PTEN, ACE
